Organism: Homo sapiens
Source: miEAA, NPInter mature

microRNAs (69):
hsa-miR-100-5p, hsa-miR-1251-5p, hsa-miR-1258, hsa-miR-126-3p, hsa-miR-1272, hsa-miR-1305, hsa-miR-1322, hsa-miR-181a-3p, hsa-miR-181b-5p, hsa-miR-181c-3p, hsa-miR-181d-5p, hsa-miR-183-3p, hsa-miR-188-3p, hsa-miR-19a-3p, hsa-miR-19b-1-5p, hsa-miR-2052, hsa-miR-22-3p, hsa-miR-224-3p, hsa-miR-25-3p, hsa-miR-26a-1-3p, hsa-miR-26a-2-3p, hsa-miR-2909, hsa-miR-31-3p, hsa-miR-3143, hsa-miR-3146,
hsa-miR-3148, hsa-miR-3153, hsa-miR-3162-5p, hsa-miR-3177-3p, hsa-miR-32-3p, hsa-miR-33a-3p, hsa-miR-33b-3p, hsa-miR-34c-3p, hsa-miR-363-3p, hsa-miR-367-3p, hsa-miR-421, hsa-miR-4262, hsa-miR-4272, hsa-miR-4280, hsa-miR-4282, hsa-miR-4325, hsa-miR-4328, hsa-miR-449c-3p, hsa-miR-483-3p, hsa-miR-485-3p, hsa-miR-493-3p, hsa-miR-494-3p, hsa-miR-495-3p, hsa-miR-505-3p, hsa-miR-507,
hsa-miR-513a-3p, hsa-miR-532-3p, hsa-miR-539-5p, hsa-miR-543, hsa-miR-544a, hsa-miR-548d-3p, hsa-miR-548p, hsa-miR-548x-3p, hsa-miR-557, hsa-miR-561-3p, hsa-miR-570-3p, hsa-miR-595, hsa-miR-602, hsa-miR-621, hsa-miR-630, hsa-miR-640, hsa-miR-92a-1-5p, hsa-miR-92b-3p, hsa-miR-944

microRNA set: DCAF6
